Set: PMC7333893-rsob200050supp3.xlsx-ChIP NTF UP-Gene Name
Species: Homo sapiens
Database: Enrichr library Rummagene signatures
Study: PMC7333893
Set type: gene sets mined from supplementary tables of open-access papers
Resource: https://rummagene.com/

Labelled up (1548):
AAGAB, AAMDC, AAR2, ABCB7, ABHD16A, ABHD17B, ABHD3, ABHD5, ABI1, ABITRAM, ABL1, ABL2, ABRAXAS2, ABT1, ABTB2, ACAA1, ACAP2, ACBD3, ACER2, ACIN1, ACO2, ACOT8, ACP2, ACSF2, ACTA1,
ACTR10, ACTR1A, ADAMTSL4, ADAR, ADD1, AEBP2, AFF4, AFTPH, AGBL5, AGPAT1, AHCYL1, AIMP1, AK9, AKAP17A, AKAP17BP, AKAP3, AKAP8L, AKIRIN1, ALAS1, ALDOC, ALG11, AMBRA1, ANAPC11, ANAPC7, ANKFY1,
ANKHD1, ANKHD1-EIF4EBP3, ANKRD11, ANKRD17, ANKRD26, ANKRD37, ANKS3, AP1B1, AP1G1, AP2A2, AP2B1, AP2M1, AP5M1, AP5Z1, APBA3, APC, API5, APIP, APLP2, APPBP2, APTX, ARAP1, ARAP2, ARC, ARCN1,
ARF1, ARF3, ARFGAP1, ARFRP1, ARG2, ARHGAP17, ARHGAP19, ARHGAP21, ARHGAP26, ARHGAP33, ARHGEF7, ARID1A, ARID4A, ARID4B, ARIH1, ARL15, ARL6, ARL6IP1, ARL8B, ARMC1, ARMC8, ARMC9, ARPC2, ARPC3, ASB3,
ASB7, ASCC3, ASH1L, ASNS, ASPM, ATAD2B, ATF2, ATF3, ATF6B, ATG13, ATMIN, ATOSA, ATP2A1, ATP2C1, ATP5F1C, ATP5MG, ATP5MGL, ATP5MJ, ATP6AP1, ATP6AP2, ATP6V0E1, ATP6V1A, ATP6V1B2, ATP6V1C1, ATP6V1D,
ATP6V1G1, ATP6V1H, ATP9B, AURKAIP1, AZIN2, B2M, B3GNT4, BABAM1, BAG4, BAG5, BAIAP2, BAMBI, BAP1, BBS1, BCAS3, BCL6, BCLAF1, BGLAP, BIN3, BIRC2, BLOC1S2, BLTP3B, BOLA3, BORA, BPGM,
BRAF, BRAP, BRD1, BRD10, BRD4, BRD7, BRF2, BRPF1, BSDC1, BTG2, BTN2A1, BTN2A2, BTN2A3P, BTRC, BUD23, BUD31, BZW2, C1D, C2CD3, CABYR, CACTIN, CACUL1, CALM1, CALM2, CANT1,
CARHSP1, CARS1, CASC3, CBFB, CBX4, CBY1, CCAR1, CCDC121, CCDC174, CCDC186, CCDC200, CCDC25, CCDC28B, CCDC30, CCDC47, CCDC62, CCNH, CCNK, CCNL2, CCNT2, CCNY, CCZ1, CCZ1B, CD151, CD302,
CDC14A, CDC23, CDC25C, CDC27, CDC37L1, CDC40, CDC42, CDC42BPB, CDCA3, CDCA5, CDH23, CDK11A, CDK11B, CDK16, CDK19, CDK7, CDKAL1, CDKL3, CDKN1A, CEMIP2, CENPC, CENPE, CENPK, CENPL, CEP20,
CEP350, CEP44, CEP68, CEP70, CEP89, CERT1, CFAP119, CFAP70, CGRRF1, CHCHD3, CHD8, CHD9, CHIC2, CHM, CHMP2B, CHMP4B, CHMP4BP1, CHMP5, CHMP6, CHORDC1, CHPF2, CIAO1, CIC, CITED2, CLASP1,
CLDN15, CLEC16A, CLIC4, CLK4, CLPTM1, CLPTM1L, CLU, CMTM6, CNEP1R1, CNIH1, CNNM4, CNOT1, CNOT3, CNOT4, CNOT6, CNTRL, COA3, COG1, COG3, COG6, COMMD9, COPB1, COPB2, COPE, COPG1,
COPS2, COPS4, COPZ1, COQ10B, COQ6, COX7A2L, COX8A, COXFA4, CPEB4, CPSF7, CRABP2, CRACR2B, CRAMP1, CREBBP, CREBRF, CRELD2, CRK, CRKL, CRLS1, CRNKL1, CRY2, CRYBA1, CRYZL1, CSDE1, CSNK1A1,
CSNK1G1, CSNK2A1, CSNK2A2, CSNK2A3, CSNK2B, CSRNP1, CSRNP2, CSTPP1, CTDSP2, CTDSPL2, CTH, CTNNB1, CTNND1, CTNS, CTSL, CTSV, CTTNBP2NL, CUL2, CUL3, CWC22, CWC25, CWC27, CWF19L1, CWF19L2, CYB5D2,
CYLD, CYTH2, DAAM1, DAD1, DALRD3, DAPK3, DAPP1, DBT, DCAF5, DCTN1, DCTN2, DCTN3, DCTN4, DDA1, DDIT3, DDX47, DDX52, DDX56, DEDD, DEDD2, DENND2C, DENR, DEPP1, DERL2, DHFR,
DHFR2, DHX38, DHX57, DHX8, DIABLO, DIDO1, DIP2B, DLD, DLG2, DNAJB11, DNAJB5, DNAJC2, DNAJC27, DNAJC5, DNAJC8, DNAL1, DNAL4, DNTTIP1, DOHH, DOK7, DOP1A, DPF2, DPP8, DRC9, DROSHA,
DSE, DUSP10, DYNC1H1, DYNC1LI2, DYNC2I1, DYNC2LI1, DYNLL1, DYNLL2, DYNLT1, DYRK1A, E2F4, E4F1, EAF1, EAPP, EDC3, EDEM3, EDF1, EDN2, EDRF1, EEF1AKMT2, EEIG1, EID1, EID2, EID2B, EIF2AK3,
EIF2B2, EIF2D, EIF3F, EIF3H, EIF4A3, EIF4EBP2, EIF4G2, ELOVL4, EMSY, ENDOV, ENSA, ENTPD4, ENTPD7, EOLA1, EOLA2, EP400, EPAS1, EPC1, EPHA4, EPHB2, EPHX1, EPPK1, EPS15L1, ERAL1, ERCC6L,
ERG28, ERH, ERN1, ERO1B, ESS2, ETF1, ETFA, EYA3, EZR, FAF2, FAM114A2, FAM120B, FAM156A, FAM156B, FAM161A, FAM204A, FAM222A, FAM222B, FAM43A, FANCD2, FASTKD5, FBRS, FBXL20, FBXO11, FBXO21,
FBXO28, FBXO3, FBXO32, FBXO38, FBXW11, FBXW7, FCF1, FGF18, FGF9, FHIP1B, FIP1L1, FKBP8, FLRT3, FNBP1, FOSB, FOXJ3, FPGT, FRA10AC1, FREY1, FRS2, FRS3, FRYL, FTO, FTSJ3, FXR1,
FZR1, GABARAPL2, GADD45B, GADD45G, GAK, GAPVD1, GATC, GBA2, GBF1, GCC1, GCC2, GCH1, GEMIN2, GET1, GET3, GFER, GFM1, GFOD2, GGCX, GHITM, GLMP, GLRX, GLT8D1, GLYR1, GMPPB,
GNAI3, GNAS, GNB1, GNG10, GOLGA2, GOLGB1, GOLM2, GOLPH3, GOLPH3L, GON4L, GOSR1, GPALPP1, GPANK1, GPATCH1, GPATCH11, GPATCH2, GPATCH2L, GPATCH8, GPBAR1, GPBP1, GPKOW, GPR107, GPR137, GPR75-ASB3, GPS1,
GPSM2, GRN, GSK3A, GSK3B, GSN, GTF2B, GTF2E2, GTF2F1, GTF2F2, GTF3C1, GTF3C3, GTPBP2, GUK1, H2AC18, H2AC19, HADHA, HADHB, HAP1, HAPLN3, HAPSTR1, HAT1, HAX1, HBEGF, HBS1L, HCFC2,
HDX, HEATR5A, HELZ2, HES6, HEXIM1, HIF1AN, HIGD2A, HIGD2B, HIKESHI, HMBOX1, HMGCL, HMGCR, HNRNPA1, HNRNPA1L2, HNRNPA1L3, HNRNPH2, HNRNPM, HSBP1, HSPA14, HSPA1A, HSPA1B, HSPA2, HSPA5, HSPBP1, HTT,
HYCC2, ID2, IER3IP1, IER5, IFRD1, IFT122, IFT27, IFT43, IFT52, IFT54, IGBP1, IGBP1C, IKZF5, IMMP1L, ING1, ING4, INIP, INO80D, INPP5B, INTS14, INTU, IP6K2, IPO13, IQUB, IRF1,
IRGQ, ISCU, IST1, ISY1, ISY1-RAB43, ITFG1, ITPKA, ITSN2, JMJD1C, KANSL1, KAT6A, KATNA1, KBTBD4, KCTD10, KDM2A, KDM4A, KDM4D, KDM4E, KDM4F, KDM5B, KDM5C, KDM6A, KGD4, KIAA0232, KIAA0319,
KIAA0319L, KIAA1191, KIAA2013, KIDINS220, KIF3B, KIF5B, KIF9, KLF2, KLF4, KLHDC10, KLHDC3, KLHL25, KLHL28, KLHL9, KMT2C, KMT2E, KMT5A, KNL1, KPNA6, KPTN, KRIT1, KRR1, L3MBTL2, LAMP1, LAMTOR3,
LAPTM4A, LARP7, LARS2, LAS1L, LDB3, LEAP2, LEMD3, LEO1, LGALS8, LGMN, LIN37, LIN52, LINS1, LMAN2, LMAN2L, LMNA, LMO7, LONP2, LRAT, LRATD1, LRCH3, LRIG2, LRPAP1, LRRC23, LRRC40,
LRRC41, LRRC73, LRRN4CL, LRWD1, LSG1, LSM5, LSR, LTN1, LYSMD1, LYSMD3, MAD2L1BP, MAFA, MAFB, MAFF, MAGOH, MAN2B1, MAP2K4, MAP3K13, MAP3K4, MAP3K7, MAP7D2, MAPKAPK5, MARCHF3, MARCHF5, MARCKSL1,
MARK2, MARK3, MAU2, MBD5, MBIP, MBNL1, MCCC1, MCTP1, MDH1B, MECP2, MED1, MED13, MED15, MED23, MED27, MED28, MED30, MED31, MED4, MED6, MED9, MEGF8, MEIS1, METAP2, METRNL,
METTL15, METTL15P1, MFAP1, MFGE8, MFN1, MIA3, MICOS10, MIF4GD, MIGA2, MINPP1, MIS18A, MKLN1, MKRN1, MKRN2OS, MKRN4P, MLH1, MMACHC, MMADHC, MMUT, MNAT1, MOB4, MOK, MON1B, MON2, MOSMO,
MPHOSPH10, MPHOSPH8, MR1, MRFAP1, MRFAP1L1, MRPL18, MRPL20, MRPL22, MRPL28, MRPL32, MRPL37, MRPL38, MRPL40, MRPL45, MRPL49, MRPL50, MRPS10, MRPS18A, MRPS18C, MRPS22, MRPS24, MRPS31, MRPS7, MSMO1, MTBP,
MTERF4, MTMR14, MTMR3, MTMR4, MTMR6, MTX2, MUL1, MVD, MYLIP, MYORG, MYSM1, N4BP1, N4BP2L2, NAA20, NAA40, NABP2, NAPA, NARF, NAXD, NBAS, NBDY, NBEAL1, NBR1, NCBP2, NCBP2L,
NCBP3, NCOA4, NCOR1, NCSTN, NDRG1, NDUFA10, NDUFA12, NDUFA13, NDUFA2, NDUFA5, NDUFAF7, NDUFB3, NDUFB5, NDUFB8, NDUFS4, NDUFS7, NEDD4L, NEK2, NELFA, NEMF, NFKB2, NFKBIB, NFS1, NGDN, NIPBL,
NKAP, NKIRAS2, NME7, NOC2L, NPLOC4, NR3C2, NR4A1, NR4A3, NRBF2, NRBP1, NSFL1C, NT5C3A, NTAN1, NUF2, NUFIP2, NUMB, NUP58, NVL, NXF1, OAT, OAZ2, OAZ3, OBI1, OCIAD1, OCRL,
ODF2L, OGFOD1, OGFOD2, OGT, OPA1, OPN1SW, ORC4, OS9, OSBP, OSBPL2, OSGIN1, OSTC, OTUD3, OTUD5, OXNAD1, PACSIN2, PAIP2, PAK4, PAPOLG, PARL, PASK, PBX1, PCSK5, PCSK7, PDCD6IP,
PDPK1, PDPK2P, PDRG1, PDZD11, PEF1, PET100, PEX11B, PEX13, PEX14, PEX16, PEX19, PFDN1, PFDN5, PFKFB3, PGAM2, PGM3, PHACTR4, PHAX, PHF20L1, PHF5A, PHF6, PHGDH, PHTF1, PIAS1, PIBF1,
PIGC, PIGQ, PIGS, PIK3C3, PIK3R3, PIN1, PIP5K1A, PITPNA, PLAA, PLAGL1, PLEKHA6, PLEKHF2, PLEKHG2, PLEKHM1, PLEKHM2, PLEKHO2, PLK1, PLPBP, PLPPR2, PLPPR3, PMPCB, PNKD, PNPLA2, POLL, POLR1F,
POLR2C, POLR2J, POLR2J2, POLR2J3, POLR2K, POLR3F, PPCS, PPIG, PPIL4, PPIP5K1, PPM1B, PPME1, PPP1R12A, PPP1R12B, PPP1R15A, PPP1R15B, PPP1R2, PPP1R2B, PPP1R2P1, PPP2CA, PPP2CB, PPP2R5D, PPP2R5E, PPP4R3B, PPP6C,
PPP6R1, PPP6R2, PPP6R3, PRDM1, PREPL, PRKAR1A, PRKRIP1, PRP4K, PRPF18, PRPSAP2, PRRC1, PRRC2A, PRRG2, PRUNE1, PSAP, PSEN1, PSENEN, PSKH1, PSMA1, PSMA6, PSMA7, PSMB1, PSMB6, PSMB7, PSMC1,
PSMC2, PSMC5, PSMC6, PSMD1, PSMD11, PSMD12, PSMD13, PSMD14, PSMD2, PSMD3, PSMD4, PSMD5, PSMD6, PSMF1, PSMG2, PSPN, PTCD3, PTK2, PTK2B, PTPMT1, PTPN6, PTRH2, PURB, PUS10, PYCARD,
RAB18, RAB1A, RAB22A, RAB28, RAB3GAP1, RAB4B, RAB5A, RAB5B, RAB5C, RAB7A, RAB8A, RABGEF1, RAC1, RAE1, RAF1, RALGAPB, RAMAC, RAMACL, RANBP10, RAP2C, RARS2, RASD1, RB1CC1, RBAK, RBM15,
RBM17, RBM22, RBM33, RBM41, RBM42, RBM4B, RBM5, RBMX2, RC3H2, RECQL5, RER1, REST, RFXANK, RHBDD2, RHOA, RHOB, RHOV, RIC8B, RIGI, RIMOC1, RINT1, RIOK3, RLF, RLIM, RMDN2,
RND1, RNF10, RNF111, RNF121, RNF181, RNF19B, RNF20, RNF216, RNF4, ROBO1, ROCK1, ROMO1, RP9, RPN1, RPP14, RPP30, RPS19BP1, RPS29, RPS6KB1, RRP8, RSBN1, RSPH9, RSPRY1, RSRP1, RTCB,
RTF2, RUBCN, RUSF1, RWDD1, S100A9, SACM1L, SAFB, SAFB2, SAMD4B, SAP130, SAP18, SAP25, SAR1A, SAR1B, SARNP, SART1, SART3, SASS6, SBF1, SCAI, SCFD1, SCNM1, SCP2, SCRN3, SCYL2,
SDC4, SDCBP, SDE2, SDF2, SDHB, SEC16A, SEC22B, SEC23B, SEC24A, SEC24B, SEC24C, SEC31A, SEC61A1, SEC61B, SEL1L, SELENBP1, SELENOH, SELENOK, SELENOM, SEM1, SEMA6A, SENP2, SENP5, SERINC3, SERINC4,
SERPINE1, SERPINI1, SERTAD1, SESN2, SETX, SF3A1, SF3B1, SFT2D1, SGO1, SGO2, SH3BP5L, SH3GL1, SHCBP1, SHISA2, SHOC2, SHPK, SIDT2, SKP1, SLC10A7, SLC12A6, SLC1A5, SLC25A17, SLC25A25, SLC25A44, SLC25A46,
SLC25A53, SLC30A5, SLC30A9, SLC31A1, SLC31A2, SLC35B1, SLC35E1, SLC35F5, SLC9B1, SLIT2, SLMAP, SLU7, SLX4, SMARCA2, SMARCC2, SMARCD2, SMCR8, SMIM26, SMNDC1, SMPD1, SMTN, SMU1, SNAI1, SNIP1, SNRNP27,
SNRPB2, SNU13, SNX1, SNX11, SNX12, SNX17, SNX22, SNX27, SNX31, SNX4, SOCS1, SOCS3, SOX9, SP6, SPACA9, SPACDR, SPAG1, SPAG4, SPATA2, SPATA33, SPATA4, SPC25, SPRING1, SPRTN, SPSB1,
SPTAN1, SRA1, SRD5A1, SREBF2, SREK1, SREK1IP1, SRP19, SRP68, SRP72, SRP9, SRSF10, SRSF9, SS18L1, SSR1, SSR2, STAM2, STAMBP, STIL, STK16, STK36, STK40, STPG4, STRIP1, STRN3, STX12,
STX5, STX8, STXBP2, SUCO, SUDS3, SUGP1, SUMO1, SUPT20H, SUPT4H1, SUPT7L, SUPV3L1, SURF1, SURF2, SURF4, SYAP1, SYF2, SYNJ1, SYNRG, SZRD1, SZT2, TADA2B, TAF11, TAF13, TAF5, TAF6,
TAF7, TAOK2, TAPBPL, TAX1BP3, TBC1D10A, TBC1D20, TBC1D22B, TBC1D23, TBCC, TBCK, TBP, TBPL1, TCTN1, TCTN2, TCTN3, TEFM, TENT2, TENT5C, TEPSIN, TERF1, TERF2, TERF2IP, TESK2, TF, TFG,
TFPT, TIA1, TIGAR, TIGD3, TIMM10B, TIMM23, TIMM23B, TIMM29, TIPRL, TJAP1, TLE4, TLL2, TLN1, TM2D1, TM9SF1, TM9SF3, TMA7, TMA7B, TMED4, TMED7, TMED7-TICAM2, TMED9, TMEM11, TMEM115, TMEM120A,
TMEM126B, TMEM135, TMEM161B, TMEM167A, TMEM208, TMEM214, TMEM222, TMEM223, TMEM254, TMEM259, TMEM260, TMEM41B, TMEM50A, TMEM59, TMEM67, TMF1, TMX3, TNFAIP3, TNFSF9, TNKS, TNPO3, TNRC6A, TOM1L2, TOMM40L, TOP2B,
TOR1A, TOR1AIP1, TOR1B, TOX4, TPGS1, TPM4, TPRKB, TRAFD1, TRAK2, TRAPPC11, TRAPPC2, TRAPPC5, TRIAP1, TRIM24, TRIM36, TRIM38, TRIP11, TRIP12, TRIR, TRMT1L, TRNAU1AP, TRPC4AP, TSLIG3C, TSN, TSR2,
TSR3, TTC14, TTLL5, TUBD1, TUBG1, TUFM, TUG1, TUT7, TWF1, TXNDC16, TXNDC9, TXNL1, TYW1, TYW1B, TYW5, UBA1, UBA5, UBAP1, UBAP2, UBB, UBE2C, UBE2D1, UBE2H, UBE2I, UBE2L3,
UBE2L5, UBE2S, UBE2W, UBE3A, UBE4B, UBN2, UBP1, UBQLN1, UBR1, UBR2, UBXN2B, UBXN4, UBXN6, UBXN7, UFD1, UHMK1, UIMC1, ULBP1, ULBP2, ULBP3, ULK4, UNC119B, UNC50, UNC5B, UQCRC2,
UQCRFS1, UQCRFS1P1, URM1, USF1, USF3, USP15, USP34, USP4, USP47, USP7, USP8, USP9X, VAMP1, VAMP2, VAMP3, VAPB, VASN, VASP, VBP1, VCPIP1, VGLL4, VIPAS39, VIRMA, VMA12, VPS11,
VPS13B, VPS39, VPS4B, VPS53, VPS8, VRK3, VTA1, VTI1A, VWA5A, WAPL, WASHC5, WBP1, WDFY1, WDR20, WDR24, WDR26, WDR47, WDR48, WDR53, WDR7, WDR70, WDR73, WIPF2, WSB1, WTAP,
WWP2, XAB2, XPO7, XPR1, XRN1, XRRA1, YIF1A, YIPF4, YIPF5, YIPF6, YME1L1, YOD1, YTHDC1, YTHDF1, YTHDF3, YWHAB, YY1AP1, ZBTB17, ZBTB26, ZBTB39, ZBTB40, ZBTB43, ZC3H11A, ZC3H11B, ZC3H13,
ZC3H3, ZC3H7A, ZCCHC10, ZCCHC4, ZCCHC8, ZCRB1, ZDHHC16, ZDHHC17, ZFAND3, ZFAND6, ZFC3H1, ZFR, ZFYVE16, ZKSCAN3, ZKSCAN4, ZKSCAN8, ZMAT2, ZMIZ1, ZMPSTE24, ZMYM4, ZMYM6, ZNF117, ZNF12, ZNF124, ZNF136,
ZNF235, ZNF24, ZNF260, ZNF268, ZNF277, ZNF281, ZNF318, ZNF322, ZNF324, ZNF324B, ZNF329, ZNF394, ZNF408, ZNF410, ZNF418, ZNF420, ZNF431, ZNF451, ZNF484, ZNF490, ZNF512, ZNF518A, ZNF595, ZNF597, ZNF622,
ZNF638, ZNF655, ZNF670, ZNF687, ZNF703, ZNF708, ZNF716, ZNF718, ZNF726, ZNF728, ZNF732, ZNF791, ZNF880, ZNF90, ZNHIT3, ZPR1, ZSCAN20, ZSCAN30, ZSWIM1, ZSWIM3, ZSWIM8, ZUP1, ZZEF1
